Gene list: mmu-miR-503-5p
Species: Mus musculus
Database: Enrichr library miRTarBase 2017
Set type: experimentally supported targets of a microRNA
Resource: http://mirtarbase.mbc.nctu.edu.tw/

Genes (29):
- Acvr2a (activin receptor IIA)
- Acvr2b (activin receptor IIB)
- Akr1b1 (aldo-keto reductase family 1 member B)
- Bcl2 (B cell leukemia/lymphoma 2)
- Bmpr1a (bone morphogenetic protein receptor, type 1A)
- Bri3bp (Bri3 binding protein)
- Casp3 (caspase 3)
- Ccnd2 (cyclin D2)
- Cdkn1b (cyclin dependent kinase inhibitor 1B)
- Creb5 (cAMP responsive element binding protein 5)
- Cyp19a1 (cytochrome P450, family 19, subfamily a, polypeptide 1)
- Erlin2 (ER lipid raft associated 2)
- Esr2 (estrogen receptor 2 (beta))
- Fbxo21 (F-box protein 21)
- Fshr (follicle stimulating hormone receptor)
- Gabpa (GA repeat binding protein, alpha)
- Inha (inhibin alpha)
- Inhba (inhibin beta-A)
- Inhbb (inhibin beta-B)
- Itsn1 (intersectin 1 (SH3 domain protein 1A))
- Lhcgr (luteinizing hormone/choriogonadotropin receptor)
- Mapkap1 (mitogen-activated protein kinase associated protein 1)
- Nucleolin (nucleolin multifunctional protein)
- Piwil1 (piwi-like RNA-mediated gene silencing 1)
- Rnf168 (ring finger protein 168)
- Tacc1 (transforming, acidic coiled-coil containing protein 1)
- Taok3 (TAO kinase 3)
- Tifab (TRAF-interacting protein with forkhead-associated domain, family member B)
- Trim2 (tripartite motif-containing 2)
